endocytosis: decreased (hydrogen peroxide)
Saccharomyces cerevisiae S288C, Saccharomyces Genome Database phenotype annotations

Parent terms: is a endocytosis: decreased

Genes whose perturbation gives this phenotype (1):
- ERV14 (cornichon family protein): null, classical genetics, decreased fluid-phase endocytosis with impaired transport of FM4-64 to the vacuole in the presence o PMID:42026727
